Organism: Rattus norvegicus
Source: Gene Ontology annotations
Aspect: biological process
Evidence codes: IBA biological aspect of ancestor; IDA direct assay; IEA electronic annotation; IMP mutant phenotype; ISO sequence orthology; ISS sequence or structural similarity; TAS traceable author statement

Genes annotated directly (14):
- Hsd17b10 (hydroxysteroid (17-beta) dehydrogenase 10): involved in, ISS; IBA; ISO
- Shh (sonic hedgehog signaling molecule): acts upstream of or within, ISO | involved in, ISS
- Chst10 (carbohydrate sulfotransferase 10): involved in, ISO
- Ugt2b7 (UDP glucuronosyltransferase family 2 member B7): involved in, ISS; ISO
- Hsd17b4 (hydroxysteroid (17-beta) dehydrogenase 4): involved in, ISO
- Adm (adrenomedullin): involved in, IDA PMID:18094363
- Hsd17b2 (hydroxysteroid (17-beta) dehydrogenase 2): involved in, ISO
- Hsd17b7 (hydroxysteroid (17-beta) dehydrogenase 7): involved in, ISS; ISO
- Dhrs9 (dehydrogenase/reductase 9): involved in, IEA; ISO
- Srd5a1 (steroid 5 alpha-reductase 1): involved in, IDA PMID:20954080
- Cyp19a1 (cytochrome P450, family 19, subfamily a, polypeptide 1): acts upstream of or within, ISO | involved in, IMP PMID:19492405; IEA
- Srd5a2 (steroid 5 alpha-reductase 2): involved in, IDA PMID:20954080; IEA; ISO
- Hsd17b6 (hydroxysteroid (17-beta) dehydrogenase 6): involved in, TAS PMID:9188497
- Akr1d1 (aldo-keto reductase family 1, member D1): involved in, IBA; ISO

Genes annotated directly: acts upstream of or within, ISO (6):
- Hsd17b8 (hydroxysteroid (17-beta) dehydrogenase 8)
- Plekha1 (pleckstrin homology domain containing A1)
- Esr1 (estrogen receptor 1)
- Inhba (inhibin subunit beta A)
- Tiparp (TCDD-inducible poly(ADP-ribose) polymerase)
- Sgpl1 (sphingosine-1-phosphate lyase 1)

Further genes annotated to more specific terms (11):
Akr1c14 Cyp17a1 Hsd17b11 Hsd17b12 Hsd17b3 Hsd3b1 Hsd3b2 Med1 Rdh16 Scarb1 Spp1

GO term: androgen metabolic process
The chemical reactions and pathways involving androgens, C19 steroid hormones that can stimulate the development of male sexual characteristics.
Identifier: GO:0008209
Synonyms: androgen metabolism
Parent terms: is a steroid metabolic process; is a hormone metabolic process
Child terms with annotated genes: androgen biosynthetic process (11); androgen catabolic process (5)
